# graft-versus-host disease

Organism: Rattus norvegicus
Source: Alliance of Genome Resources disease annotations
Evidence codes: IDA direct assay; IEA electronic annotation; IEP expression pattern; IMP mutant phenotype

An immune system disease that is characterized by recognition by mature donor T cells, that contaminate the allogeneic bone marrow, of the recipient's tissue as foreign, causing a severe inflammatory disease characterized by rashes, diarrhea, and liver disease, and that has material basis in an associated with variation in the interleukin-10 gene (IL10) on chromosome 1q32.

Associated genes (38):
- RT1-A1 (RT1 class Ia, locus A1): implicated, IDA PMID:11045643
- Ifng (interferon gamma): implicated via orthology, IEA based on IFNG (Hsa)
- Fas (Fas cell surface death receptor): marker via orthology, IEA based on FAS (Hsa)
- Nod2 (nucleotide-binding oligomerization domain containing 2): implicated via orthology, IEA based on NOD2 (Hsa)
- Sell (selectin L): marker via orthology, IEA based on SELL (Hsa)
- Ptpn22 (protein tyrosine phosphatase, non-receptor type 22): implicated via orthology, IEA based on PTPN22 (Hsa)
- Mki67 (marker of proliferation Ki-67): implicated via orthology, IEA based on MKI67 (Hsa)
- Il1a (interleukin 1 alpha): implicated via orthology, IEA based on IL1A (Hsa)
- Il10rb (interleukin 10 receptor subunit beta): implicated via orthology, IEA based on IL10RB (Hsa)
- Cx3cr1 (C-X3-C motif chemokine receptor 1): marker via orthology, IEA based on CX3CR1 (Hsa)
- Gstm1 (glutathione S-transferase mu 1): implicated via orthology, IEA based on GSTM1 (Hsa)
- Abo3 (histo-blood group ABO system transferase 3): implicated via orthology, IEA based on ABO (Hsa)
- Ctla4 (cytotoxic T-lymphocyte-associated protein 4): implicated via orthology, IEA based on CTLA4 (Hsa)
- Il10 (interleukin 10): implicated via orthology, IEA based on IL10 (Hsa) | marker via orthology, IEA based on IL10 (Hsa)
- Lst1 (leukocyte specific transcript 1): implicated via orthology, IEA based on LST1 (Hsa)
- Faslg (Fas ligand): marker via orthology, IEA based on FASLG (Hsa) | marker, IEP PMID:10452880
- Fcgr3a (Fc gamma receptor 3A): implicated via orthology, IEA based on FCGR3A (Hsa)
- Pdgfb (platelet derived growth factor subunit B): marker via orthology, IEA based on PDGFB (Hsa)
- Apoa4 (apolipoprotein A4): marker via orthology, IEA based on APOA4 (Hsa)
- Foxp3 (forkhead box P3): marker, IEP PMID:22344929
- F3 (coagulation factor III, tissue factor): marker via orthology, IEA based on F3 (Hsa)
- Jak3 (Janus kinase 3): implicated, IMP PMID:11781254
- Tp53 (tumor protein p53): marker via orthology, IEA based on TP53 (Hsa)
- Hspa1b (heat shock protein family A (Hsp70) member 1B): marker, IEP PMID:18580475
- Nr3c1 (nuclear receptor subfamily 3, group C, member 1): implicated via orthology, IEA based on NR3C1 (Hsa)
- Abo2 (histo-blood group ABO system transferase 2): implicated via orthology, IEA based on ABO (Hsa)
- Adipoq (adiponectin, C1Q and collagen domain containing): marker via orthology, IEA based on ADIPOQ (Hsa)
- Il1rn (interleukin 1 receptor antagonist): implicated via orthology, IEA based on IL1RN (Hsa)
- Il2 (interleukin 2): implicated via orthology, IEA based on IL2 (Hsa)
- Hspa8 (heat shock protein family A (Hsp70) member 8): marker, IEP PMID:9557158
- Gstm2 (glutathione S-transferase mu 2): implicated via orthology, IEA based on GSTM1 (Hsa)
- Mthfr (methylenetetrahydrofolate reductase): implicated via orthology, IEA based on MTHFR (Hsa)
- Hspa1a (heat shock protein family A (Hsp70) member 1A): marker, IEP PMID:18580475
- RT1-Hb-ps1 (RT1 class II, locus Hb, pseudogene 1): implicated via orthology, IEA based on HLA-DPB1 (Hsa)
- Hgf (hepatocyte growth factor): implicated via orthology, IEA based on HGF (Hsa)
- Vegfa (vascular endothelial growth factor A): marker via orthology, IEA based on VEGFA (Hsa)
- Tfpi (tissue factor pathway inhibitor): marker via orthology, IEA based on TFPI (Hsa)
- Abo (ABO, alpha 1-3-N-acetylgalactosaminyltransferase and alpha 1-3-galactosyltransferase): implicated via orthology, IEA based on ABO (Hsa)

Identifier: DOID:0081267
Synonyms: Graft-Versus-Host Diseases; Graft vs Host Disease; Graft-vs-Host Diseases; GVHD; GVHDS; Homologous Wasting Disease
Parent terms: is a immune system disease
